Organism: Homo sapiens
Source: Rat Genome Database disease ontology annotations
Evidence codes: EXP inferred from experiment; IAGP association of genotype and phenotype; ISS sequence or structural similarity

Genes annotated directly (2):
- CRYGD (crystallin gamma D): ISS from MouseDO
- CRYGC (crystallin gamma C): EXP from CTD; IAGP from OMIM; ISS from MouseDO

Disease: cataract 2 multiple types
A cataract that has material basis in heterozygous mutation in the CRYGC gene on chromosome 2q33.
Identifier: DOID:0110235
Synonyms: CATARACT 2, COPPOCK-LIKE; cataract 2 multiple types with or without microcornea; Cataract, Coppock-Like; Cataract, Embryonic Nuclear; CCL; CRYGC-RELATED CONDITION
Parent terms: is a autosomal dominant disease; is a cataract
